# Triangular shaped phalanges of the hand

Organism: Homo sapiens
Source: Human Phenotype Ontology gene annotations

Genes with this phenotype in their diseases (2):
- CANT1 (calcium activated nucleotidase 1): Desbuquois dysplasia 1 (OMIM:251450)
- CHST11 (carbohydrate sulfotransferase 11): osteochondrodysplasia, brachydactyly, and overlapping malformed digits (OMIM:618167, 1/3)

Further genes annotated to more specific terms (5):
BMP2, KCNH1, DDR2, GDF5, BMPR1B

Identifier: HP:0009774
Synonyms: Delta phalanx/delta-like phalanx; Triangular shaped hand bones
Parent terms: is a Abnormal finger phalanx morphology
Child terms with annotated genes: Triangular shaped phalanges of the 5th finger (3); Triangular shaped phalanges of the 3rd finger (1); Triangular shaped middle phalanges of the hand (3); Triangular shaped proximal phalanges of the hand (1); Triangular shaped distal phalanges of the hand (2)
